# cytoplasmic side of late endosome membrane

Organism: Rattus norvegicus
Source: Gene Ontology annotations
Aspect: cellular component
Evidence codes: IBA biological aspect of ancestor; ISO sequence orthology; ISS sequence or structural similarity

The leaflet of the late endosome membrane that faces the cytoplasm, including any protein embedded in, attached to, or peripherally associated with it.

Genes annotated directly (2):
- Cdip1 (cell death-inducing p53 target 1): is active in, IBA | located in, ISS; ISO
- Litaf (lipopolysaccharide-induced TNF factor): is active in, IBA | located in, ISS; ISO

Identifier: GO:0098560
Synonyms: external leaflet of late endosome membrane; external side of late endosome membrane
Parent terms: is a cytoplasmic side of endosome membrane; part of late endosome membrane
